Organism: Homo sapiens
Source: Rat Genome Database disease ontology annotations
Evidence codes: IAGP association of genotype and phenotype; ISS sequence or structural similarity

Genes annotated directly (1):
- HSD11B1 (hydroxysteroid 11-beta dehydrogenase 1): IAGP from OMIM; ISS from MouseDO

Disease: cortisone reductase deficiency 2
A cortisone reductase deficiency that is characterized by a failure to regenerate cortisol via the enzyme 11-beta-hydroxysteroid dehydrogenase, resulting in ACTH-mediated adrenal hyperandrogenism, and has material basis in autosomal dominant inheritance of heterozygous mutation in the 11-beta-hydroxysteroid dehydrogenase type I (HSD11B1) gene on chromosome 1q32.
Identifier: DOID:0090140
Synonyms: CORTRD2; HSD11B1-RELATED CONDITION
Parent terms: is a autosomal dominant disease; is a cortisone reductase deficiency
